Organism: Rattus norvegicus
Source: Alliance of Genome Resources disease annotations
Evidence codes: IEA electronic annotation

Associated genes (1):
- Ak1 (adenylate kinase 1): implicated via orthology, IEA based on AK1 (Hsa)

Disease: congenital nonspherocytic hemolytic anemia 3
A congenital nonspherocytic hemolytic anemia that has material basis in homozygous or compound heterozygous mutation in the AK1 gene on chromosome 9q34.
Identifier: DOID:0051004
Synonyms: ADENYLATE KINASE DEFICIENCY; CNSHA3; Hemolytic Anemia due to Adenylate Kinase Deficiency
Parent terms: is a autosomal recessive disease; is a congenital nonspherocytic hemolytic anemia
